Organism: Homo sapiens
Source: Probes & Drugs

Targets (5):
- CCNB1 (cyclin B1): biochemical pActivity 4.87
- CDK1 (cyclin dependent kinase 1): biochemical pActivity 4.87
- CDK4 (cyclin dependent kinase 4): biochemical pActivity 7.52
- CCND1 (cyclin D1): biochemical pActivity 7.52
- CDK2 (cyclin dependent kinase 2): biochemical pActivity 5.64

Compound: PD081867
